Gene group: Adaptor related protein complexes (AP)
Species: Homo sapiens
Database: HGNC gene groups
Description: References: PMID:11454451.
Identifier: HGNC group 1670
Parent terms: subgroup of Protein coat complexes
Child terms with annotated genes: Adaptor related protein complex 1 (AP1) (8); Adaptor related protein complex 2 (AP2) (5); Adaptor related protein complex 3 (AP3) (7); Adaptor related protein complex 4 (AP4) (4); Adaptor related protein complex 5 (AP5) (4)

Adaptor related protein complex 1 (AP1) (8):
AP1S1, AP1M1, AP1G2, AP1G1, AP1M2, AP1B1, AP1S3, AP1S2

Adaptor related protein complex 2 (AP2) (5):
- AP2A1 (adaptor related protein complex 2 subunit alpha 1)
- AP2A2 (adaptor related protein complex 2 subunit alpha 2)
- AP2B1 (adaptor related protein complex 2 subunit beta 1)
- AP2M1 (adaptor related protein complex 2 subunit mu 1)
- AP2S1 (adaptor related protein complex 2 subunit sigma 1)

Adaptor related protein complex 3 (AP3) (7):
AP3B1, AP3B2, AP3D1, AP3M1, AP3M2, AP3S1, AP3S2

Adaptor related protein complex 4 (AP4) (4):
AP4M1, AP4S1, AP4E1, AP4B1

Adaptor related protein complex 5 (AP5) (4):
- AP5M1 (adaptor related protein complex 5 subunit mu 1)
- AP5B1 (adaptor related protein complex 5 subunit beta 1)
- AP5Z1 (adaptor related protein complex 5 subunit zeta 1)
- AP5S1 (adaptor related protein complex 5 subunit sigma 1)
